Disease: Actinic Prurigo
Species: Homo sapiens
Database: Rat Genome Database disease ontology annotations
Identifier: DOID:9000942
Synonyms: Polymorphic Light Eruption, Hereditary
Parent terms: is a photosensitivity disease; is a Genetic Skin Diseases
Evidence codes: IAGP association of genotype and phenotype

Genes annotated directly (1):
- HLA-DRB1 (major histocompatibility complex, class II, DR beta 1): susceptibility, IAGP PMID:11369906
